Disease: Primary pigmented nodular adrenocortical disease
Species: Homo sapiens
Database: DisGeNET, all sources
UMLS: C4304832
Class: Disease or Syndrome

Score 0.3 or more (4):
PRKAR1A, PDE11A, PRKACA, PDE8B

Score below 0.1, mostly text-mined (18):
POMC, APRT, MFAP1, ADRA1A, ADRA2B, BRS3, CTNNB1, EDNRA, GNAS, GPR42, NR3C1, IGFBP2, LHCGR, PRKAR1B, SSTR4, LPAR2, CXCR6, ACKR3
